# response to catechin

Organism: Dictyostelium discoideum
Source: Gene Ontology annotations
Aspect: biological process
Evidence codes: IDA direct assay

Any process that results in a change in state or activity of a cell or an organism (in terms of movement, secretion, enzyme production, gene expression, etc.) as a result of a catechin stimulus.

Genes annotated directly (10):
- dscA-1 (discoidin I, A chain): involved in, IDA PMID:23516620
- pdsA (cAMP phosphodiesterase): involved in, IDA PMID:23516620
- ecmA (extracellular matrix protein ST430): involved in, IDA PMID:23516620
- dscA-2 (discoidin I, A chain): involved in, IDA PMID:23516620
- carA-1 (G-protein-coupled receptor): involved in, IDA PMID:23516620
- carA-2 (G-protein-coupled receptor): involved in, IDA PMID:23516620
- gbfA (G-box binding factor): involved in, IDA PMID:23516620
- tgrC1 (IPT/TIG domain-containing protein): involved in, IDA PMID:23516620
- acaA (adenylate cyclase): involved in, IDA PMID:23516620
- pspA (cell surface glycoprotein PsA precursor): involved in, IDA PMID:23516620

Identifier: GO:1902168
Parent terms: is a response to phenylpropanoid; is a response to flavonoid
